Gene list: TG(18:1(9Z)/22:4(7Z,10Z,13Z,16Z)/22:2(13Z,16Z))
Species: Homo sapiens
Database: Harmonizome dataset HMDB Metabolites of Enzymes
Link: http://www.hmdb.ca/metabolites/HMDB50131
Set type: metabolite
Association: protein-metabolite associations by manual literature curation
Measurement: association by literature curation

Genes (34):
- PNLIPRP1 (pancreatic lipase related protein 1)
- CES1 (carboxylesterase 1)
- LIPE (lipase E, hormone sensitive type)
- MTTP (microsomal triglyceride transfer protein)
- DGAT1 (diacylglycerol O-acyltransferase 1)
- P4HB (prolyl 4-hydroxylase subunit beta)
- MGLL (monoglyceride lipase)
- CPT1B (carnitine palmitoyltransferase 1B)
- APOE (apolipoprotein E)
- PNLIPRP2 (pancreatic lipase related protein 2 (gene/pseudogene))
- DGAT2 (diacylglycerol O-acyltransferase 2)
- PNPLA3 (patatin like domain 3, 1-acylglycerol-3-phosphate O-acyltransferase)
- PNPLA4 (patatin like domain 4, phospholipase and triacylglycerol lipase)
- SLC27A1 (solute carrier family 27 member 1)
- MOGAT2 (monoacylglycerol O-acyltransferase 2)
- CPT1A (carnitine palmitoyltransferase 1A)
- APOA1 (apolipoprotein A1)
- APOA5 (apolipoprotein A5)
- LPL (lipoprotein lipase)
- LIPF (lipase F, gastric type)
- MOGAT1 (monoacylglycerol O-acyltransferase 1)
- CETP (cholesteryl ester transfer protein)
- CD36 (CD36 molecule (CD36 blood group))
- APOC3 (apolipoprotein C3)
- MOGAT3 (monoacylglycerol O-acyltransferase 3)
- CPT2 (carnitine palmitoyltransferase 2)
- APOB (apolipoprotein B)
- APOA4 (apolipoprotein A4)
- CEL (carboxyl ester lipase)
- LIPG (lipase G, endothelial type)
- PLB1 (phospholipase B1)
- PNLIP (pancreatic lipase)
- LIPA (lipase A, lysosomal acid type)
- LIPC (lipase C, hepatic type)
